female meiotic nuclear division
Gallus gallus, Gene Ontology annotations

A cell cycle process by which the cell nucleus divides as part of a meiotic cell cycle in the female germline.

Identifier: GO:0007143
Parent terms: is a meiotic nuclear division; part of female gamete generation
Child terms with annotated genes: spindle assembly involved in female meiosis (5); female meiosis I (5); female meiosis chromosome segregation (1); polar body extrusion after meiotic divisions (5)
Aspect: biological process
Evidence codes: IEA electronic annotation

Genes annotated directly (2):
- RBM46 (RNA binding motif protein 46): involved in, IEA
- WEE2 (WEE2 oocyte meiosis inhibiting kinase): involved in, IEA

Further genes annotated to more specific terms (15):
- NDC80 (NDC80, kinetochore complex component)
- PTEN (phosphatase and tensin homolog)
- MEIKIN (meiotic kinetochore factor)
- ORC4 (origin recognition complex subunit 4)
- HSF2BP (heat shock transcription factor 2 binding protein)
- DDB1 (damage specific DNA binding protein 1)
- MEIOC (meiosis specific with coiled-coil domain)
- LOC769510 (uncharacterized LOC769510)
- SKA3 (spindle and kinetochore associated complex subunit 3)
- SPIRE1 (spire type actin nucleation factor 1)
- DMC1 (DNA meiotic recombinase 1)
- DCAF13 (DDB1 and CUL4 associated factor 13)
- SPIRE2 (spire-type actin nucleation factor 2)
- SPIRE1L (spire-type actin nucleation factor 1-like)
- WASHC5 (WASH complex subunit 5)
